regulation of cell-substrate adhesion
Dictyostelium discoideum, Gene Ontology annotations

Any process that modulates the frequency, rate or extent of cell-substrate adhesion. Cell-substrate adhesion is the attachment of a cell to the underlying substrate via adhesion molecules.

Identifier: GO:0010810
Parent terms: is a regulation of cell adhesion
Regulates: regulates cell-substrate adhesion
Child terms with annotated genes: positive regulation of cell-substrate adhesion (5); negative regulation of cell-substrate adhesion (3); regulation of substrate adhesion-dependent cell spreading (4)
Aspect: biological process
Evidence codes: IMP mutant phenotype

Genes annotated directly (3):
- DDB_G0272999 (polycystin-2-like protein): acts upstream of or within, IMP PMID:26487898
- frmB (Band 4.1 domain-containing protein): acts upstream of or within, IMP PMID:28865076
- gbpD (RasGEF domain-containing protein): involved in, IMP PMID:39746985

Further genes annotated to more specific terms (9):
- krsB (MST subfamily kinase)
- rapA (Ras GTPase)
- gpaH (G-protein subunit alpha 8)
- rasG (Ras GTPase)
- DDB_G0287845 (hypothetical protein)
- rapC (Ras GTPase)
- frmA (FERM domain-containing protein)
- rapB (Ras GTPase)
- DDB_G0288977 (IQGAP-related protein)
